microRNA set: inositol-1,3,4,5-tetrakisphosphate 3-phosphatase activity (GO:0051717)
Species: Rattus norvegicus
Database: miEAA, GO Annotations indirect mature

microRNAs (9):
- rno-miR-26b-5p
- rno-miR-132-3p
- rno-miR-212-3p
- rno-miR-144-3p
- rno-miR-351-5p
- rno-miR-216a-5p
- rno-miR-26a-5p
- rno-miR-21-3p
- rno-miR-21-5p
